Gene list: NR0B2
Species: Homo sapiens
Database: Enrichr library Enrichr Submissions TF-Gene Coocurrence
Set type: genes that most often occur with a transcription factor in gene lists submitted by users
Resource: http://amp.pharm.mssm.edu/Enrichr

Genes (299):
AADAC, ABCB1, ABCC2, ABCC3, ABCC6, ACACB, ACOX2, ACSM3, ADH7, ADM, AGR2, AGT, AGTR1, AGXT, AHSG, ALDH1A1, ALDH1L1, ALDOB, ALPL, AMBP, ANG, ANGPTL4, AOX1, APOA1, APOB,
APOE, APOH, AQP1, AR, ASS1, ATF3, ATP1B1, AURKB, AZGP1, BCL3, BCL6, BDH1, BHLHE40, BTG2, C1QTNF1, C3, CA2, CACNA1A, CCL5, CCN1, CCN2, CCND1, CCND2, CD36, CD44,
CD74, CD9, CDH1, CDKN1A, CEBPA, CEBPB, CEBPD, CELSR1, CFI, CFTR, CLDN3, CLU, CMBL, COLEC11, COQ8A, CP, CPA4, CPNE1, CREB3L3, CRP, CSTB, CTDSP2, CTSE, CTSS, CXCL10,
CXCL12, CXCL2, CYP1A1, CYP21A2, CYP27A1, CYP2E1, DBP, DDC, DDIT4, DDR2, DGAT2, DHRS3, DIO1, DLC1, DSP, DUSP1, DUSP6, EDN1, EFNA1, EGLN3, EGR1, EGR2, ELF3, EPHA2, EPHX1,
EPHX2, ERBB3, ERRFI1, ESR1, F2, F3, F5, FABP1, FABP3, FADS1, FANCA, FASN, FBF1, FBP1, FGA, FGF1, FGG, FGL1, FHL2, FMO4, FMO5, FN1, FOS, FOSB, FOXA1,
FOXA2, FOXA3, FOXQ1, G0S2, G6PC1, GADD45A, GADD45B, GADD45G, GATA4, GATM, GBP2, GDF15, GEM, GHR, GJB1, GNMT, GOT1, GPD1, GPT, GPX2, GPX3, GSTM1, HMGCS1, HMGCS2, HMOX1,
HNF1A, HNF4A, HOOK1, HOOK2, HPGD, HPN, HSD11B1, HSD17B2, HSPB1, ICAM1, ID1, ID2, ID3, IER3, IGF1, IGFALS, IGFBP1, IGFBP2, IGFBP4, IL1B, INHBE, INSIG1, IQGAP2, IRF6, JUN,
JUNB, KLF15, KLF4, KLF6, KRT18, KRT19, KRT7, KRT8, LAMB3, LCN2, LGALS1, LGALS3, LGALSL, LPL, LRG1, LRIG1, MAFF, MAOB, MAP4K5, MAT1A, MELTF, MFSD2A, MGST1, MLF2, MLXIPL,
MMP7, MRTFA, MSMO1, MTTP, MYC, NCOA3, NFIL3, NFKBIA, NPPC, NR1D1, NR1H4, NR1I2, NR1I3, NR4A1, NR4A2, NR5A1, NUPR1, OSGIN1, PAEP, PAH, PCDHB16, PCK1, PDK4, PDPK1, PHLDA1,
PIGR, PKLR, PKN1, POLR2D, PPARA, PPARG, PPARGC1A, PPP1R1B, PPP1R3C, PRG2, PRNP, PROC, PROM1, PROX1, PSMA7, PTGDS, PTGS2, PTP4A3, PXDN, RASD1, RBP1, REEP6, RETREG1, RGN, RGS16,
RGS2, RORC, S100A8, SBDS, SDC4, SELENBP1, SELENOP, SERPINA6, SERPINB8, SERPINE1, SERPINF2, SFN, SGK1, SGK3, SLC27A2, SLC2A1, SLC2A2, SLC2A5, SLC39A5, SLC40A1, SOAT2, SORD, SOX9, SPP1, SREBF1,
STAT1, SULT1C2, TCEA3, TFF3, TFRC, TGM2, THRSP, TINAGL1, TM4SF4, TMT1B, TRIB3, TSPAN8, TTR, TXNIP, USP2, VEGFA, VIL1, VIM, VNN1, VSIG2, VTN, WFDC2, ZBTB16, ZFP36
